Relations of Homo sapiens SRSF2 in MSigDB transcription factor motif sets, through Pathway Commons

SRSF2 has its expression controlled by BACH1; CEBPA; DDIT3; E2F1; FOXO4; GATA1; GATA2; GCM1; GFI1; JUN; LEF1; MAZ; MECOM; MYB; NRF1; OR5I1; PAX4; POU2F1; RB1; RUNX1; SP1; SREBF1; STAT1; TFDP1; YY1.
SRSF2 has its expression controlled by ZEB1.